Cell type: Respiratory ciliated cell, Olfactory neuroepithelium
Species: Homo sapiens
Database: CellMarker 2.0
Papers: Single cell analysis of olfactory neurogenesis and differentiation in adult humans. Nature neuroscience 2020 (PMID 32066986)
Tissue: Olfactory neuroepithelium
Condition: normal

Marker genes (3):
- CFAP126 (cilia and flagella associated protein 126): experiment (PMID 32066986)
- FOXJ1 (forkhead box J1): experiment (PMID 32066986)
- STOML3 (stomatin like 3): experiment (PMID 32066986)
